# GO0006071 glycerol metabolic process

Organism: Mus musculus
Source: miEAA, miRWalk GO mature

microRNAs (5):
mmu-let-7b-5p, mmu-miR-301b-3p, mmu-miR-122-5p, mmu-miR-19b-3p, mmu-miR-30e-5p
